Short stature valvular heart disease
Homo sapiens, Enrichr library Rare Diseases AutoRIF ARCHS4 Predictions

Set type: genes associated with a disease
Resource: https://amp.pharm.mssm.edu/geneshot/

Genes (200):
TMEM184B ITGB5 ADAM9 SELENON AKT1 NCOR2 NOMO1 PLXNB2 MYO1C MARVELD1 CIC FSTL1 DAPK3 CLIC4 EXT1 RRBP1 LMNA ABCC1 CD248 SYDE1 UPF1 TRIO EVC SCAF1 SEC16A
COL6A1 INPPL1 SCARF2 SUPT6H APP CDC42EP1 SHC1 SZRD1 BMP1 COL5A2 PTK7 MYOF FBN1 MYH9 GAS6 FLNA LTBP2 LOXL1 SLC12A4 DVL3 ZDHHC5 GALNT2 CRTAP LAMB2 ATN1
SERPINH1 PTPN23 ARHGEF17 SBF1 EFEMP2 SDF4 AFAP1 ITGB1 ADAMTS2 PIP5K1C TLN1 ANKRD52 ERF COL6A2 TAOK2 FBXL19 OSMR AKT1S1 AP3D1 GBF1 CCDC80 BCAR1 KIRREL1 PARVA SPARC
CD81 ABL1 SNX33 CDC42BPB SKI RP11-958N24.1 FN1 COL5A1 PDGFRB PHRF1 TRAM2 COL16A1 RAB11FIP5 LRRC59 CD151 NUCB1 MPRIP NDST1 SLC4A2 PCOLCE TBC1D9B HDLBP MGAT4B CREB3L1 TNRC18
ADGRA2 TFE3 CNOT12 NACC1 GPR107 NIBAN2 RCN3 CRIM1 UBE3C SSC5D MAP4 CAPNS1 HNRNPUL1 LZTS2 NOTCH2 FRMD6 MYL9 LAMP1 ARHGAP35 ATXN7L3 CENPB COL6A3 PLXNA1 MMP14 KANK2
FBLN2 STC2 MRC2 MMP2 JCAD BCL9L COL12A1 PLEKHM2 GNB1 MEGF8 CAVIN1 CTIF LRP1 ACTN4 INTS1 GANAB LASP1 EMILIN1 PLOD3 ANXA6 COL1A1 POFUT2 FKBP10 TPM4 LOXL2
FAM168B CHD3 MRGPRF PLOD1 ZC3H7B CHPF2 INF2 RAB35 ACTN1 EHD2 MOGS PKM KIF1C NFE2L1 DLST KDM5C SLC39A7 GPC1 DDR2 PRRC2A EIF4G1 CYTH3 TIMP2 ECE1 PIEZO1
BLTP2 LAMB1 PCDHGB5 WDR1 LAMC1 RAD23B SEC61A1 ZNF469 LRP10 PXDN ATP2B4 CARM1 SEPTIN9 STRN4 CHPF VASN COL1A2 LOX CKAP4 IGFBP4 TTYH3 DYNC1H1 MXRA8 HEG1 SH3PXD2A
